RPL32
Homo sapiens, Enrichr library BioPlex 2017

Set type: proteins that physically interact with the named protein or belong to its complex
Resource: http://bioplex.hms.harvard.edu/

Genes (21):
CNBP GPATCH4 MAGEB10 MAK16 MECP2 PUM3 RBM34 RBM4 RPL18A RPL28 RPL30 RPL37A RPS14 RRP8 RRS1 THAP7 WDR46 ZBTB48 ZC3H3 ZC3HAV1 ZNF512
